duloxetine
Homo sapiens, Probes & Drugs

Targets (43):
- ADRA1A (adrenoceptor alpha 1A): biochemical pActivity 5.98; cellular pActivity 4.7
- ADRA2B (adrenoceptor alpha 2B): biochemical pActivity 5.41
- ADRA2C (adrenoceptor alpha 2C): biochemical pActivity 5.85
- ADRB1 (adrenoceptor beta 1): biochemical pActivity 4.82
- CACNA1C (calcium voltage-gated channel subunit alpha1 C): cellular pActivity 4.54
- CACNA1D (calcium voltage-gated channel subunit alpha1 D): cellular pActivity 5.55
- CACNA1F (calcium voltage-gated channel subunit alpha1 F): cellular pActivity 5.55
- CACNA1S (calcium voltage-gated channel subunit alpha1 S): cellular pActivity 5.55
- CYP1A2 (cytochrome P450 family 1 subfamily A member 2): biochemical pActivity 5.28
- CYP2C19 (cytochrome P450 family 2 subfamily C member 19): biochemical pActivity 5.39
- CYP2C9 (cytochrome P450 family 2 subfamily C member 9): biochemical pActivity 4.54
- CYP2D6 (cytochrome P450 family 2 subfamily D member 6 (gene/pseudogene)): biochemical pActivity 5.8
- CYP3A4 (cytochrome P450 family 3 subfamily A member 4): biochemical pActivity 6.36
- DRD2 (dopamine receptor D2): biochemical pActivity 5.18
- DRD3 (dopamine receptor D3): biochemical pActivity 5.34
- GAA (alpha glucosidase): biochemical pActivity 4.3
- GHSR (growth hormone secretagogue receptor): biochemical pActivity 4.83
- HRH1 (histamine receptor H1): biochemical pActivity 5.06
- HTR1A (5-hydroxytryptamine receptor 1A): cellular pActivity 5.05
- HTR2A (5-hydroxytryptamine receptor 2A): antagonist; biochemical pActivity 6.3; cellular pActivity 4.7
- HTR2B (5-hydroxytryptamine receptor 2B): cellular pActivity 4.92
- HTR2C (5-hydroxytryptamine receptor 2C): antagonist; biochemical pActivity 6.0
- HTR3A (5-hydroxytryptamine receptor 3A): biochemical pActivity 4.85
- HTR6 (5-hydroxytryptamine receptor 6): antagonist; biochemical pActivity 6.4
- HTT (huntingtin): biochemical pActivity 4.45
- KCND3 (potassium voltage-gated channel subfamily D member 3): cellular pActivity 4.0
- KCNE1 (potassium voltage-gated channel subfamily E regulatory subunit 1): cellular pActivity 5.0
- KCNH2 (potassium voltage-gated channel subfamily H member 2): biochemical pActivity 5.46; cellular pActivity 5.2
- KCNQ1 (potassium voltage-gated channel subfamily Q member 1): cellular pActivity 5.0
- KMT2A (lysine methyltransferase 2A): biochemical pActivity 5.15
- MC3R (melanocortin 3 receptor): biochemical pActivity 4.64
- MC4R (melanocortin 4 receptor): biochemical pActivity 4.75
- MLNR (motilin receptor): biochemical pActivity 5.28
- OPRK1 (opioid receptor kappa 1): biochemical pActivity 5.71
- OPRM1 (opioid receptor mu 1): biochemical pActivity 4.92
- P2RX4 (purinergic receptor P2X 4): cellular pActivity 5.23
- SCN5A (sodium voltage-gated channel alpha subunit 5): biochemical pActivity 4.95; cellular pActivity 5.1
- SHMT2 (serine hydroxymethyltransferase 2): biochemical pActivity 5.16
- SLC18A2 (solute carrier family 18 member A2): biochemical pActivity 5.85
- SLC6A2 (solute carrier family 6 member 2): inhibitor; biochemical pActivity 8.22; cellular pActivity 8.05
- SLC6A3 (solute carrier family 6 member 3): inhibitor; biochemical pActivity 6.52; cellular pActivity 6.23
- SLC6A4 (solute carrier family 6 member 4): inhibitor; biochemical pActivity 8.3; cellular pActivity 8.4; drug target
- ZC3H14 (zinc finger CCCH-type containing 14): binding agent
